Ganglioside GT1c (d18:1/26:0)
Homo sapiens, Harmonizome dataset HMDB Metabolites of Enzymes

Link: http://www.hmdb.ca/metabolites/HMDB12020
Set type: metabolite
Association: protein-metabolite associations by manual literature curation
Measurement: association by literature curation

Genes (39):
B3GALT5, B3GNT5, CD1A, CD1B, CD1C, CD1D, CD1E, CPTP, GBA2, GBGT1, GLTP, GLTPD2, GM2A, GPAA1, LBP, NPC2, PIGA, PIGB, PIGC, PIGF, PIGG, PIGH, PIGK, PIGL, PIGM,
PIGN, PIGO, PIGP, PIGQ, PIGS, PIGT, PIGU, PIGV, PIGW, PIGX, PIGY, PIGZ, PLEKHA8, PLEKHA8P1
